# copulation

Organism: Mus musculus
Source: Gene Ontology annotations
Aspect: biological process
Evidence codes: IEA electronic annotation; ISO sequence orthology

The act of sexual union between male and female, involving the transfer of sperm.

Genes annotated directly (2):
- Abat (4-aminobutyrate aminotransferase): involved in, ISO; IEA
- Ar (androgen receptor): involved in, ISO

Further genes annotated to more specific terms (13):
- Serpine2 (serine (or cysteine) peptidase inhibitor, clade E, member 2)
- P2rx1 (purinergic receptor P2X, ligand-gated ion channel, 1)
- Acvr2a (activin receptor IIA)
- Avpr1a (arginine vasopressin receptor 1A)
- Klk14 (kallikrein related-peptidase 14)
- Ddo (D-aspartate oxidase)
- Oprm1 (opioid receptor, mu 1)
- Svs3a (seminal vesicle secretory protein 3A)
- Serpina5 (serine (or cysteine) peptidase inhibitor, clade A, member 5)
- Tacr1 (tachykinin receptor 1)
- Oxt (oxytocin)
- Tgm4 (transglutaminase 4 (prostate))
- Oxtr (oxytocin receptor)

Identifier: GO:0007620
Parent terms: is a mating behavior
Child terms with annotated genes: insemination (13); penile erection (1)
